Organism: Homo sapiens
Source: Probes & Drugs

Targets (7):
- HPGD (15-hydroxyprostaglandin dehydrogenase): biochemical pActivity 4.65
- IMPA1 (inositol monophosphatase 1): biochemical pActivity 4.55
- LMNA (lamin A/C): biochemical pActivity 5.25
- NPC1 (NPC intracellular cholesterol transporter 1): biochemical pActivity 5.4
- POLB (DNA polymerase beta): biochemical pActivity 4.5
- RAB9A (RAB9A, member RAS oncogene family): biochemical pActivity 5.4
- SMN1 (survival of motor neuron 1, telomeric): biochemical pActivity 6.15

Compound: WAY-655350
